# JAK3 (Janus kinase 3)

Organism: Homo sapiens
Source: PTMsigDB
Category: kinase substrate sites curated by PhosphoSitePlus

Substrates and sites (11):
- CTNNB1 (catenin beta 1): Y86; Y30; Y64
- ELAVL1 (ELAV like RNA binding protein 1): Y68; Y200; Y63
- EZH2 (enhancer of zeste 2 polycomb repressive complex 2 subunit): Y244
- JAK1 (Janus kinase 1): Y1034; Y1035
- JAK3 (Janus kinase 3): Y980; Y939; Y785; Y904; Y981
- NFATC1 (nuclear factor of activated T cells 1): Y371
- PLD2 (phospholipase D2): Y415
- SHC1 (SHC adaptor protein 1): Y410; Y448
- SIGLEC10 (sialic acid binding Ig like lectin 10): Y597; Y667; Y691
- STAT1 (signal transducer and activator of transcription 1): Y701
- STAT5A (signal transducer and activator of transcription 5A): Y694
